Set: RNA export from nucleus (GO:0006405)
Species: Saccharomyces cerevisiae
Database: YeastEnrichr library GO Biological Process 2018
Set type: genes annotated to a Gene Ontology biological process

Genes (66):
CEX1 CRM1 DBP5 GFD1 GLE1 GLE2 HMT1 HPR1 IST3 LOS1 MIP6 MSN5 NPL3 NSP1 NUP1 NUP100 NUP116 NUP120 NUP133 NUP145 NUP157 NUP159 NUP170 NUP188 NUP49
NUP82 NUP84 NUP85 PML1 PSE1 RNA1 RPS0A RPS0B RPS10A RPS10B RPS15 RPS18A RPS18B RPS19A RPS19B RPS2 RPS26A RPS26B RPS28A RPS28B RPS3 RPS5 SAC3 SEM1 SGF73
SOL1 SOL2 SRM1 STO1 SUB2 SXM1 TEF1 TEF2 TEX1 THP1 THP2 UTP22 UTP8 YRA1 YRB1 ZDS1
